# Serotonin Syndrome

Organism: Homo sapiens
Source: Harmonizome dataset CTD Gene-Disease Associations
Set type: disease
Association: gene-disease associations by manual literature curation
Measurement: association by literature curation

Genes (65):
- CYP3A4 (cytochrome P450 family 3 subfamily A member 4)
- CYP2D6 (cytochrome P450 family 2 subfamily D member 6 (gene/pseudogene))
- CYP2C19 (cytochrome P450 family 2 subfamily C member 19)
- SLC22A2 (solute carrier family 22 member 2)
- HTR2C (5-hydroxytryptamine receptor 2C)
- BDNF (brain derived neurotrophic factor)
- SLC6A4 (solute carrier family 6 member 4)
- KCNH2 (potassium voltage-gated channel subfamily H member 2)
- PRL (prolactin)
- DRD2 (dopamine receptor D2)
- FOS (Fos proto-oncogene, AP-1 transcription factor subunit)
- HTR2A (5-hydroxytryptamine receptor 2A)
- FNDC4 (fibronectin type III domain containing 4)
- HTR1A (5-hydroxytryptamine receptor 1A)
- MAPK1 (mitogen-activated protein kinase 1)
- TNF (tumor necrosis factor)
- ABCB1 (ATP binding cassette subfamily B member 1)
- NR0B2 (nuclear receptor subfamily 0 group B member 2)
- CYP2C9 (cytochrome P450 family 2 subfamily C member 9)
- HTR1B (5-hydroxytryptamine receptor 1B)
- MAPK3 (mitogen-activated protein kinase 3)
- CYP3A5 (cytochrome P450 family 3 subfamily A member 5)
- DRD1 (dopamine receptor D1)
- HPN (hepsin)
- SERPINA3 (serpin family A member 3)
- CAT (catalase)
- SLC2A3 (solute carrier family 2 member 3)
- POMC (proopiomelanocortin)
- DBH (dopamine beta-hydroxylase)
- GDPD3 (glycerophosphodiester phosphodiesterase domain containing 3)
- FABP1 (fatty acid binding protein 1)
- CASP3 (caspase 3)
- NUPR1 (nuclear protein 1, transcriptional regulator)
- INHBE (inhibin subunit beta E)
- CYP1A2 (cytochrome P450 family 1 subfamily A member 2)
- TAGLN (transgelin)
- DEPP1 (DEPP autophagy regulator 1)
- WIPI1 (WD repeat domain, phosphoinositide interacting 1)
- CASP7 (caspase 7)
- EGR1 (early growth response 1)
- OPRM1 (opioid receptor mu 1)
- KCNJ5 (potassium inwardly rectifying channel subfamily J member 5)
- MAOA (monoamine oxidase A)
- ARC (activity regulated cytoskeleton associated protein)
- KCNJ3 (potassium inwardly rectifying channel subfamily J member 3)
- HMGCS1 (3-hydroxy-3-methylglutaryl-CoA synthase 1)
- AP1S1 (adaptor related protein complex 1 subunit sigma 1)
- CREB1 (cAMP responsive element binding protein 1)
- NTRK2 (neurotrophic receptor tyrosine kinase 2)
- VEGFA (vascular endothelial growth factor A)
- LSS (lanosterol synthase)
- CDK5 (cyclin dependent kinase 5)
- HTR2B (5-hydroxytryptamine receptor 2B)
- SOD1 (superoxide dismutase 1)
- BAX (BCL2 associated X, apoptosis regulator)
- CPPED1 (calcineurin like phosphoesterase domain containing 1)
- IL6 (interleukin 6)
- HTR7 (5-hydroxytryptamine receptor 7)
- PENK (proenkephalin)
- SLC6A3 (solute carrier family 6 member 3)
- ASNS (asparagine synthetase (glutamine-hydrolyzing))
- CRH (corticotropin releasing hormone)
- BCL2 (BCL2 apoptosis regulator)
- DCAF8 (DDB1 and CUL4 associated factor 8)
- CYP2B6 (cytochrome P450 family 2 subfamily B member 6)

Link: http://ctdbase.org/detail.go?type=disease&acc=MESH:D020230
